Organism: Homo sapiens
Source: TransmiR v3, literature

Regulated microRNAs, direction not stated (1):
- hsa-mir-211: PMID 23183822

Transcription factor: MMP9 (matrix metallopeptidase 9)
